# PMC2723150__F1

Organism: Homo sapiens
Source: Harmonizome dataset PFOCR Pathway Figure Associations 2023
Set type: pathway

Eukaryotic gene expression is controlled by multiple mechanisms, and its regulation is central for physiological responses to extracellular and intracellular signals (Pathway Figure Optical Character Recognition, )

Genes (8):
AR, CALY, INS, MAL, NANP, NNAT, OTP, RAN

Study: PMC2723150
Link: https://pfocr.wikipathways.org/figures/PMC2723150__F1.html
